negative regulation of autophagosome maturation
Homo sapiens, Gene Ontology annotations

Any process that stops, prevents or reduces the frequency, rate or extent of autophagosome maturation.

Identifier: GO:1901097
Synonyms: down regulation of autophagic vacuole fusion; down regulation of autophagic vacuole maturation; down regulation of autophagosome maturation; down-regulation of autophagic vacuole fusion; down-regulation of autophagic vacuole maturation; down-regulation of autophagosome maturation
Parent terms: is a negative regulation of macroautophagy; is a negative regulation of protein-containing complex disassembly; is a regulation of autophagosome maturation
Regulates: negatively regulates autophagosome maturation
Aspect: biological process
Evidence codes: IBA biological aspect of ancestor; IMP mutant phenotype; TAS traceable author statement

Genes annotated directly (5):
- UBQLN4 (ubiquilin 4): involved in, IMP PMID:23459205
- RUBCN (rubicon autophagy regulator): involved in, IMP PMID:21062745; TAS PMID:21118109; IBA
- PHF23 (PHD finger protein 23): involved in, IMP PMID:25484098; IBA
- CLEC16A (C-type lectin domain containing 16A): involved in, IMP PMID:28223137
- TMEM39A (transmembrane protein 39A): involved in, IMP PMID:31806350; IBA
